Organism: Homo sapiens
Source: Probes & Drugs

Targets (4):
- GRIA2 (glutamate ionotropic receptor AMPA type subunit 2): biochemical pActivity 6.51
- GRIA3 (glutamate ionotropic receptor AMPA type subunit 3): biochemical pActivity 6.51
- GRIA4 (glutamate ionotropic receptor AMPA type subunit 4): biochemical pActivity 6.51
- GRIA1 (glutamate ionotropic receptor AMPA type subunit 1): biochemical pActivity 6.51

Compound: PD129314
